Organism: Homo sapiens
Source: miEAA, NPInter mature

microRNAs (4):
- hsa-miR-139-3p
- hsa-miR-221-3p
- hsa-miR-204-3p
- hsa-miR-582-3p

microRNA set: NONHSAG012727
